PMC5884424-NIHMS74384-supplement-Supplementary Table 5.Xlsx-Deg HSC Vs MLP up-Unnamed 0
Homo sapiens, Enrichr library Rummagene signatures

Study: PMC5884424
Set type: gene sets mined from supplementary tables of open-access papers
Resource: https://rummagene.com/

Labelled up (329):
AASS, ABHD14A, ACVR2B, AEBP2, AGPAT4, ALCAM, ALDH1A1, ALDH6A1, ALG10, ALG10B, AMFR, ANKRD28, ANKRD6, ANXA5, ANXA7, AP2B1, APLF, ARCN1, AREG, ARMCX4, ATP2B4, ATP6V0A1, ATP6V0A2, ATP6V1E2, ATXN1,
AXL, B3GNT7, BAG2, BCAT1, BCL6B, BEX1, BEX2, BEX3, BEX4, BIRC2, BORCS5, BRAF, BRCA2, BZW2, CACYBP, CALCOCO2, CAPN11, CAT, CCDC152, CCND2, CCNDBP1, CCNE2, CCNH, CD109, CD164,
CD55, CD84, CDC7, CDCA7L, CEMIP2, CEP20, CFH, CLDND1, CLEC14A, CLEC9A, CLINT1, CNN3, CPVL, CREBL2, CRHBP, CRIM1, CRYGD, CSF3R, CSNK2A2, CYRIA, DGKE, DIPK1B, DLD, DLK1, DPYSL2,
DRAM1, DST, DTL, EAF2, EGR1, EGR3, EHD2, EID1, ELN, EOGT, EPGN, EPHX2, EPOR, ERG, ETAA1, ETV5, EXOSC3, FAAP20, FAM111A, FAM124B, FAM171B, FAM3C, FASTKD1, FGD5, FHL1,
FHL2, FKBP9, FOSL1, FOXO1, FREM1, FSTL1, GADD45A, GALNT14, GFPT1, GHITM, GLO1, GNA13, GNAI1, GNAI3, GNB4, GPBP1L1, GSAP, GSTM1, GSTM5, GTF2H5, HEBP1, HIF1A, HLF, HMGA2, HOXB3,
HSPD1, ID3, IDNK, IL6ST, IMPA1, INIP, INTS6, IPO11, IRAK3, ISCA1, ITM2A, JAK3, KBTBD2, KIT, KLF9, KLRG1, KNTC1, LATS2, LDOC1, LEPROT, LGALS8, LIMCH1, LONRF1, LTA4H, MACC1,
MAGED2, MBNL1, MCTP1, MCTP2, MDK, MECOM, MEIS1, MEST, MGST1, MIX23, MLLT3, MORF4L2, MORN2, MOSPD3, MPI, MPL, MSRB3, MTIF2, MTMR6, MYB, MYCT1, NAMPT, NAP1L3, NBR1, NEK3,
NFIA, NFIB, NHSL1, NKAIN2, NMD3, NOG, NR4A1, NR4A3, NR6A1, NRSN2, NT5C3A, NT5DC2, NT5M, NUCB2, NUDT6, NUP155, NUP188, PARP8, PARP9, PDE4D, PDE4DIP, PDE6D, PDGFC, PDIA6, PDZD2,
PDZD8, PEAR1, PELO, PER2, PFN2, PGK1, PHACTR1, PJA1, PJA2, PLA2G12A, PLAC8, PLEKHA3, PLOD2, PLS3, PNRC2, POLR3F, PON2, PPA1, PPIE, PPM1H, PPP1CB, PPP1R9A, PPP2R5C, PREX2, PRKACB,
PRKAR2B, PROCR, PRPF39, PTGS1, PTK2, PTPN11, PTPRD, PWWP3A, RAB33B, RAB3D, RABEPK, RAP1A, RASAL2, RCBTB1, RDX, RFTN1, RHOBTB1, RIN2, RIPK2, RIT1, RMND5A, RMP64, RNASE1, RPUSD2, RRAS,
SAR1A, SDCBP, SELL, SERPINB1, SERPING1, SFXN1, SH2B3, SKAP1, SKIL, SLC10A5, SLC22A17, SLC25A27, SLC25A32, SLC35F2, SLC38A5, SLC39A6, SLC39A8, SLCO3A1, SMARCA1, SMIM10L1, SMS, SMU1, SNAPIN, SNTB1, SOCS2,
SORBS1, SORL1, SPIN4, SPIRE1, SPTBN1, SRGN, SRSF6, ST3GAL6, STAP1, STK17B, STK26, STON2, STRADB, STRN3, SUGT1, SVOPL, SYPL1, TAFA2, TAL1, TANC1, TAPT1, TCN2, THEMIS2, THRB, THUMPD1,
TMED5, TMEM106B, TMEM123, TMEM163, TOR1AIP1, TPP2, TPST1, TRH, TRO, TSC22D2, TSPYL1, TSPYL6, TULP4, TWSG1, UBA5, UGDH, UGGT2, USP11, VLDLR, VMP1, VWA5A, WSB1, YES1, YWHAE, YWHAZ,
ZBTB16, ZNF410, ZNF426, ZNF711
